GO term: outer acrosomal membrane
Species: Drosophila melanogaster
Database: Gene Ontology annotations
Description: The acrosomal membrane region that underlies the plasma membrane of the sperm. This membrane fuses with the sperm plasma membrane as part of the acrosome reaction.
Identifier: GO:0002081
Parent terms: is a cytoplasmic vesicle membrane; part of acrosomal membrane
Aspect: cellular component
Evidence codes: IDA direct assay

Genes annotated directly (1):
- Fuca (alpha-L-fucosidase): located in, IDA PMID:26101846
